# Short Hard Palate

Organism: Homo sapiens
Source: Harmonizome dataset DisGeNET Gene-Disease Associations
Set type: disease
Association: gene-disease associations curated from genetic association studies
Measurement: genetic association by data aggregation from genome-wide association and other genetic association studies

Distance between the labial point of the incisive papilla to the midline junction of the hard and soft palate more than 2 SD below the mean (objective) or apparently decreased length of the hard palate (subjective). (Human Phenotype Ontology, HP_0010290)

Genes (7):
COL2A1, DVL1, DVL3, GLI2, SELENON, SNRPB, WNT5A

Link: https://www.disgenet.org/browser/0/1/0/C4023918
